Organism: Homo sapiens
Source: Enrichr library GeneSigDB
Set type: gene signatures transcribed from tables of published papers
Resource: https://pubmed.ncbi.nlm.nih.gov/22110038/

Genes (21):
POMP, PEX3, NEUROD4, SCD, ISL2, AFP, MYBBP1A, SERF2, CEACAM11, LRG1, RPS24, NME2, INSL6, SCHIP1, CCL8, KIFAP3, CFL1, SPRR1A, SERPINI2, PRL8A8, MKNK2

Gene list: 15148361-Table1
Study: PMID:15148361
